# X-linked chronic idiopathic intestinal pseudo-obstruction

Organism: Mus musculus
Source: Alliance of Genome Resources disease annotations
Evidence codes: IEA electronic annotation

An intestinal pseudo-obstruction that has material basis in mutations in the FLNA gene on chromosome Xq28.

Associated genes (1):
- Flna (filamin, alpha): implicated via orthology, IEA based on FLNA (Hsa)

Identifier: DOID:0080681
Synonyms: CIIP; CIIPX; CIIP, X-LINKED; Congenital Idiopathic Intestinal Pseudoobstruction; Intestinal pseudoobstruction chronic idiopathic; Intestinal Pseudoobstruction, Neuronal, Chronic Idiopathic, with Central Nervous System Involvement
Parent terms: is a X-linked recessive disease; is a intestinal pseudo-obstruction
